Organism: Homo sapiens
Source: Harmonizome dataset PFOCR Pathway Figure Associations 2024
Set type: pathway
Association: protein-pathway associations extracted from figures in published literature
Measurement: association by literature curation

Genes (43):
AKT1, BCL6, BLNK, BRAF, BTK, CARD11, CASP7, CASP9, CBL, CD22, CD79B, CDK2, CDK4, CDK6, CREB1, ELK1, FYN, GSK3A, GSK3B, HCLS1, IK, MAPK1, MAPK14, MAPK3, MAPK8,
NFATC1, NFATC2, NFATC3, PIK3AP1, PIK3R2, PLCG2, PPP3CA, PPP3R1, PRKD1, PTK2B, PTPN18, RB1, RPS6, RPS6KA1, RPS6KB1, SHC1, SYK, TEC

Set: PMC2603427__F6
Hierarchical layout of the B-cell receptor pathway downloaded from the HPRD pathway database [] (Pathway Figure Optical Character Recognition, )
Study: PMC2603427
Link: https://pfocr.wikipathways.org/figures/PMC2603427__F6.html
